# NONMMUG020740

Organism: Mus musculus
Source: miEAA, NPInter precursor

microRNAs (6):
mmu-mir-132, mmu-mir-150, mmu-mir-212, mmu-mir-23a, mmu-mir-23b, mmu-mir-302a
